# retinal drusen

Organism: Homo sapiens
Source: Alliance of Genome Resources disease annotations
Evidence codes: IAGP association of genotype and phenotype

Colloid or hyaline bodies lying beneath the retinal pigment epithelium. They may occur either secondary to changes in the choroid that affect the pigment epithelium or as an autosomal dominant disorder of the retinal pigment epithelium.

Associated genes (1):
- CFH (complement factor H): implicated, IAGP PMID:18936151; IAGP PMID:22491393

Further genes annotated to more specific terms (1):
- EFEMP1 (EGF-like fibulin extracellular matrix protein 1)

Identifier: DOID:2569
Parent terms: is a degeneration of macula and posterior pole; is a retinal degeneration
Child terms with annotated genes: Doyne honeycomb retinal dystrophy (1); basal laminar drusen (1)
